SLIK (SAGA-like) complex
Nakaseomyces glabratus CBS 138, Gene Ontology annotations

A SAGA-type histone acetyltransferase complex that contains a smaller form of Spt7 (lacking the SPT8 binding region) than the fungal SAGA complex, and consequently lacks Spt8. The complex is involved in the yeast retrograde response pathway, which is important for gene expression changes during mitochondrial dysfunction.

Identifier: GO:0046695
Synonyms: SAGA (alt) complex; SALSA complex; SLIK/SALSA complex
Parent terms: is a SAGA-type complex
Aspect: cellular component
Evidence codes: IEA electronic annotation

Genes annotated directly (1):
- CAGL0F07381g: part of, IEA
